Organism: Homo sapiens
Source: miEAA, miRTarBase mature

microRNAs (30):
hsa-let-7g-5p, hsa-miR-1275, hsa-miR-1343-5p, hsa-miR-25-3p, hsa-miR-26b-5p, hsa-miR-29a-3p, hsa-miR-29c-3p, hsa-miR-4271, hsa-miR-4424, hsa-miR-4525, hsa-miR-4533, hsa-miR-4653-3p, hsa-miR-4665-5p, hsa-miR-4723-5p, hsa-miR-4725-3p, hsa-miR-4747-5p, hsa-miR-4781-5p, hsa-miR-5010-5p, hsa-miR-5196-5p, hsa-miR-569, hsa-miR-5698, hsa-miR-6090, hsa-miR-625-5p, hsa-miR-6751-5p, hsa-miR-6780b-5p,
hsa-miR-6803-5p, hsa-miR-6870-5p, hsa-miR-7109-5p, hsa-miR-7111-5p, hsa-miR-939-5p

microRNA set: COL1A2
